Disease: Lupus Erythematosus, Discoid
Species: Homo sapiens
Database: DisGeNET, all sources
UMLS: C0024138
Class: Disease or Syndrome

Score 0.3 or more (5):
- CYBB (cytochrome b-245 beta chain)
- C2 (complement C2)
- CR2 (complement C3d receptor 2)
- C5 (complement C5)
- TSPYL2 (TSPY like 2)

Score 0.1 to 0.3 (23):
- SPP1 (secreted phosphoprotein 1)
- C1QA (complement C1q A chain)
- STAT4 (signal transducer and activator of transcription 4)
- IRAK1 (interleukin 1 receptor associated kinase 1)
- NCF2 (neutrophil cytosolic factor 2)
- C1R (complement C1r)
- CD40LG (CD40 ligand)
- CYBA (cytochrome b-245 alpha chain)
- DNMT1 (DNA methyltransferase 1)
- FCGR2B (Fc gamma receptor IIb)
- IFNA1 (interferon alpha 1)
- IFNA13 (interferon alpha 13)
- IL2 (interleukin 2)
- IL6 (interleukin 6)
- IL10 (interleukin 10)
- IL17A (interleukin 17A)
- IRF5 (interferon regulatory factor 5)
- TRIM21 (tripartite motif containing 21)
- TNF (tumor necrosis factor)
- TLR7 (toll like receptor 7)
- TLR9 (toll like receptor 9)
- IL21 (interleukin 21)
- NCF1 (neutrophil cytosolic factor 1)

Score below 0.1, mostly text-mined (524):
CD70, TNFSF13B, ESR1, MTOR, IL1B, ITGAM, RO60, TLR5, TREX1, BTK, IFNG, BLK, CD28, CTLA4, FLI1, HLA-DRB1, MAPK1, TRBV20OR9-2, TP53BP1, IL22, ACE, EPHB2, EZH2, FCGR3A, ITGAL,
MBL2, PRL, RAB4A, CCL2, ICOS, FOXP3, RNPC3, IFIH1, C3, CD44, CRP, FCGR3B, IL2RA, IL4, KIR3DL2, MECP2, PBX1, STAT1, TGFB1, TLR4, AIM2, PTPN22, APOH, TNFRSF17, BCR,
CALR, CAMK4, CASP1, CREM, DECR1, F3, F5, FCGR2A, FLII, GEM, CBLIF, HRES1, IFI16, IFN1@, IGHG3, IL18, CXCL10, IRF7, ISG20, ITGB2, KIR3DL1, RFX1, CXCL12, STAT3, VEGFA,
HDAC6, BTG3, F11R, BANK1, MYDGF, MAVS, MIR146A, MIR21, MIR31, ACTB, ADAM10, ANXA6, FASLG, AR, ARR3, BCL2, PRDM1, CXCR5, CASR, CD19, MS4A1, CD38, CD40, CD69, CD72,
CDR1, CTNNB1, CXADR, EGFR, ETS1, XRCC6, GATA3, CXCR3, HMGB1, IFNAR1, IL1A, KIR2DS1, LEP, LGALS3, LGALS9, SH2D1A, MMP9, MTHFR, MYD88, NOS3, P2RX7, PDCD1, PPARD, PTPA, PRKAR1A,
PRKCB, REN, RPS19, SLAMF1, SPG7, SSB, SYK, TGFB3, TLR2, TRPM2, TNFSF4, VCAM1, CXCR4, APOL1, TNFSF13, MBD2, HDAC9, NR1I3, TRIM13, CXCL13, SIRT1, PADI4, CD274, IL21R, IRAK4,
TLR8, IL17D, TREM1, KRT20, IGAN1, VSIR, SRCIN1, FAM167A, UBASH3B, SLAMF6, RBM45, EMB, IL34, IL27, NEAT1, STING1, SLEB4, MIR125A, MIR148A, MIR155, CXADRP1, MIR663A, NAT2, ABCA1, ACR,
ACP5, ADD2, PARP1, AGER, AKT1, ALB, ABCD1, AMELX, ANXA2, APOE, KLK3, FAS, ABCC6, SERPINC1, ATF3, BGN, BST2, TSPO, C1QC, C4B, CAMP, CAST, CASP6, CASP8, CASP9,
CAT, RUNX1T1, CBL, CD1A, CD1D, CD2, CD3G, CD247, CD8B, CD80, CD36, ENTPD1, CD48, CDK1, CDH13, CDKN1A, CD52, AKR1C4, CHRM3, CCR5, COX8A, CREBBP, CRH, CRK, MAPK14,
CSF1, CSF3R, CTBP2, CX3CR1, DLAT, DNASE1, DNMT3A, DNMT3B, ARID3A, ATN1, TSC22D3, DUSP4, EFNA2, EGR2, EIF4EBP1, ELF1, EPHX2, EPO, ERBB2, ERN1, F2, F10, F12, FCER1G, FCN2,
FOXC1, IFI6, GFI1, GPI, GPER1, GRN, GRIN2A, GSTP1, H1-0, CFH, CFHR1, HGF, HIF1A, HLA-C, HLA-DQA1, HLA-H, HMGN2, HNRNPC, HSPA4, HSPA5, HSPG2, IFI27, IFNAR2, IFNB1, IFNR,
IL1RN, IL7R, IL15, IL16, TNFRSF9, IRF6, ITGAE, ITGAX, KIF5A, KIR2DL4, LAG3, LBR, LCN2, LCT, LDLR, LY6E, CD180, MCL1, CD46, MFGE8, CIITA, AFF1, MMP2, MMP11, MNAT1,
MPL, MPO, MRC1, MSH5, MT-CO1, NUCLEOLIN, NEDD9, NF1, NFKB1, NHS, NOTCH1, PNP, NT5E, OCA2, PAK3, PC, PCNA, PDE7A, PECAM1, PF4, PGK1, SERPINA1, PON1, PPARG, SRGN,
PRKCA, PRKCD, MAP2K1, MASP1, PSMD9, PTGS1, PTGS2, PTPN6, PTPN11, PTPRC, PTX3, RELA, RELB, TRIM27, RPL17, RPS6, S100B, SERPINB3, CCL3L1, CCL14, CX3CL1, SDC2, SELP, SRSF1, SH3BP2,
SLC4A1, SIGLEC1, SNCA, SNRNP70, SNRPA, SNRPB, SRI, SUV39H1, SYT1, ADAM17, ZEB1, TG, THAS, TIMP3, TNFAIP3, TNFRSF1B, TP53, TPO, HSP90B1, TRAF2, TRAF6, TRPC6, TYK2, UMOD, VDR,
EZR, VIM, VIP, VWF, AIMP2, TAM, H4C9, H4C1, H4C4, H4C6, H4C12, H4C11, H4C3, H4C8, H4C2, H4C5, H4C13, H4C14, NR0B2, OASL, BECN1, DGAT1, MBTPS1, TNFSF12, TNFSF9,
IER3, FCGR2C, ATG12, XPR1, CD163, GRAP2, EIF2AK3, ATG5, MACROH2A1, KLK4, SPATA2, TNFSF15, HNRNPDL, PSME3, MAEA, TNIP1, TRIM38, ZNRD2, ANP32B, PROCR, AHSA1, SH2B2, DCTN6, C1QL1, LILRB4,
LILRA3, CORO1A, PADI2, SYNPO, KLRK1, PLA2R1, ATF6, DKK1, ZNF423, KDM6B, NBEAL2, BRD4, TNFRSF13B, CABIN1, RNF19A, POLDIP2, PHGDH, PDCD4, TBX21, ERVW-1, CD209, DUOX2, TMED7, NT5C3A, IL23A,
CD244, DUOX1, RIPK4, LARP6, CHST12, APOM, IFNK, SPHK2, BDH2, SLC12A9, SCYL1, MRTFA, PHRF1, HAMP, HIVEP3, RFH1, BACH2, ERVK-6, GORASP1, IL25, WNK1, VTCN1, CD276, LBH, ELOF1,
IL33, DNER, ORMDL3, PRRT2, IL17F, NLRP3, CGAS, TNFRSF13C, CTHRC1, H4C16, H3C14, SLCO6A1, DOCK11, IL23R, BTLA, CENPV, TIGIT, SGMS1, IFNL3, RSPO1, H3C15, TICAM2, GSTK1, VGLL3, LBX1-AS1,
MIR142, MIR145, MIR150, MIR224, MIR23B, MIR29B1, MIR29B2, MIR17HG, TNFSF12-TNFSF13, WG, H4C15, MIR485, H3C13, MIR633, CCR2, SIGLEC14, H3C9P, TMED7-TICAM2, RPL17-C18orf32, KLRC4-KLRK1, ERVK-20, ERVW-4, LOC102723971, H3P23
